Organism: Homo sapiens
Source: Enrichr library NCI-60 Cancer Cell Lines
Set type: genes highly expressed in a cancer cell line relative to other lines
Resource: http://biogps.org/downloads/

Genes (366):
GYPB, MLPH, ARHGEF40, RAB2A, ARFGAP1, RDH8, MED15, R3HDM2, NCK2, SLC39A6, CAPG, MITF, RAB27A, LZTS1, TNS1, LOC100287076, LOC100130955, SLC7A4, KCNJ13, MPDZ, PRKAR1A, DMXL2, EPHX3, FXYD5, LPCAT4,
LY6E, KCNJ5, TEX13A, MMP17, MAP3K12, RRN3P1, KCTD5, JARID2, INPP5F, SLC6A1, TRIM3, ZKSCAN1, BAMBI, CREB3L2, TBR1, SLC34A1, TRPM3, IGSF3, ACSL3, MYH14, GIGYF2, DIP2C, NPR1, PNPLA3, GPM6B,
TOR1AIP1, APLNR, CYBB, AFDN, CASP10, IGHA1, KLRD1, TRMT1L, CPQ, CPLX2, SRPX2, GPR137B, COQ8B, MYO10, TSKS, IL36A, ERC1, SNCA, ST3GAL5, SMURF1, CHL1, VAC14, TM7SF3, KANK2, MICAL3,
ARIH1, PLD2, FASN, WASL, DNAH6, SOX10, ATP10A, SCNN1A, WIPF1, HADHB, RARA, VIPR2, TNFRSF14, ATP6V1B2, TP73, CNTNAP2, EFHC2, DUSP4, ZNF117, AMELY, GATAD1, MXI1, PYGL, SDCBP, PKNOX2,
ASAH1, TMEM144, TACR1, CDS1, IRS2, SGSM2, ERBB3, HLA-A, CALU, RAMP2, IFI16, FRZB, SETD2, LOC100288496, OCM2, MFSD12, GRM7, ARPC1B, SRRM2, BAZ1B, WNK1, AAK1, AKAP9, IGF1R, OPA3,
RNF5, HERC2, CALD1, AURKC, THBS2, CYP51A1, SH3PXD2A, HACD3, PLEKHA5, CITED1, IL5, ZNF106, S100B, TYR, CRTAC1, FBXL4, WIPI1, CREBL2, UBL3, LOC100290557, SLC27A3, ATP6V1F, VGF, EGFR, ANKS1B,
OSBPL10, AP1S2, MKRN2, PMEL, DALRD3, CACNG3, GNPTAB, BTN2A2, GAPDHS, REN, CLCN7, BCL2A1, RECK, FRMD4B, PSMD4, KRT12, SIRPA, PTPRM, CLIP2, SNRK, HIC2, PLA2G5, SEMA6B, SECISBP2L, HDLBP,
PAQR4, SNPH, BIRC7, SQSTM1, LIPA, APOD, LOC100129503, MCAM, FGFR2, MICAL1, ADAMTS7, LOC51145, PGF, KIAA0930, CELF2, SLURP1, MLANA, CD63, CACNG5, EPS8L1, GATM, DOCK1, POM121, RPL15, CEP350,
APOE, ENO2, CTDSPL, CIAO3, PILRB, CIDEB, PHACTR1, L1CAM, AP3M2, KRIT1, LARGE1, PYCARD, TRPV4, TYRO3, PNPLA4, ZNF770, EFR3B, ZEB2, AEBP1, PPP1R1A, RPS28, STAB2, OR1F2P, PSEN2, RETSAT,
CCDC30, NPAT, S100A1, BCAN, PRKG2, EMP1, EGR3, WWP2, SCUBE2, RNF2, FCER1G, SSH1, REG1B, GIT1, PMP2, SUPT7L, ABCD4, DAG1, SORBS1, MYBPC3, COX6A2, ITIH4, RAP1GAP, MEF2A, SPAG8,
CYP2U1, KIF16B, NR4A3, TCF25, FAM182A, MYO1D, SNAPC5, TIMP3, FNDC8, LGALS8, BACE2, TNPO3, CEP170B, NDE1, CEP170, KCNAB2, ATP6V0C, TULP4, C1QB, ESS2, RHOQ, DCT, KIF25-AS1, TMEM168, PTPRO,
PLCE1, TFAP2A, STXBP6, KAT7, RASSF2, PLOD3, PLXNC1, MEGF8, SIGLEC5, MUC5AC, SPTAN1, GFOD3P, NPC2, SLC28A1, GSTCD, NRP2, SLC16A6, PTPRZ1, CSPG4, RHEB, AGER, RAB5B, MMP14, CYP2B7P, HEXA,
MNMIP1, SEMA4C, HMG20B, LYST, ZNF318, TMED10, RETREG2, WDR91, MAN2A2, PTGER3, FYCO1, PLXNA1, STXBP1, SH2B3, CD177, CTSH, SPG11, KCTD7, HERC1, CLCN3, TSN, MAPK8IP2, AKT3, LDLRAD4, CDK2,
HR, KIT, TEDAR, BNC2, TMEM97, DHRS7, RPS6KA5, HSF4, CHRM5, MYH10, ANKRD28, CC2D1A, CA8, WFDC1, MUC5B, COG5, MMP25, MOSPD3, GAS7, GYG2, ITGA7, MUC2, RAMP1, TRIM49, GK,
PRDM5, ITPKB, ATP6V1C1, LILRB4, MDFIC, SEMA5A, IFT54, USP8, GPRC5B, ZMAT3, IVNS1ABP, CRTAP, TSC22D4, SNX13, NPY6RP, KCTD20

Set: MALME 3M
